microRNA set: VPS45
Species: Homo sapiens
Database: miEAA, NPInter mature

microRNAs (21):
- hsa-miR-203a-3p
- hsa-miR-223-3p
- hsa-miR-193a-3p
- hsa-miR-551b-3p
- hsa-miR-323a-3p
- hsa-miR-613
- hsa-miR-100-5p
- hsa-miR-490-3p
- hsa-miR-186-3p
- hsa-miR-130a-3p
- hsa-miR-6835-3p
- hsa-miR-4280
- hsa-miR-147b-3p
- hsa-miR-142-3p
- hsa-miR-23a-3p
- hsa-miR-219a-5p
- hsa-miR-23b-3p
- hsa-miR-1182
- hsa-miR-320b
- hsa-miR-3167
- hsa-miR-299-3p
